Organism: Homo sapiens
Source: DoRothEA, low-confidence levels D and E
Confidence scale: A (highest, curated) to E (lowest, predicted from motifs or co-expression)

Confidence E, positive mode of regulation (406):
AACS, ABCC11, ABCC3, ACACB, ACP5, ACRBP, ACSBG1, ACSM2A, ACSM2B, ACTN1, ADGRB2, ADIPOQ, ADPGK, ADSL, AFG2B, AGAP2, AGGF1, AGPS, AHRR, AKNAD1, AKR1A1, AKR1C4, ALS2CL, AMPD3, ANKRD30BL,
ANKRD9, ANKS1A, AP1G1, AP3B2, AP3D1, APPL2, AQP6, AQP7, ARHGAP25, ARHGAP42, ASB16, ATP6AP2, B3GALT1, BAALC, BCAS3, BCAT1, BCL2L2, BDH1, BIRC3, BOC, BSX, C1orf226, C20orf204, C2orf72, C6orf132,
CA10, CA7, CACNA1I, CACNG5, CALHM4, CAPN15, CCDC33, CCER2, CCM2L, CDH17, CEACAM16, CELSR3, CEP162, CFAP298, CFAP46, CHPT1, CHRM3, CHRNA4, CHRND, CHTOP, CISD1, CIZ1, CKM, CLCC1, CLK1,
CNPY3, COMMD1, COMT, COPS7B, CP, CPLANE1, CR2, CRYGN, CSF3R, CSNK2A1, CSTF2, CTNNA3, CTNNBL1, CYB5D1, DAB2IP, DAPK3, DCAF4, DDC, DDIT4, DDX1, DDX39B, DMBT1, DNAH17, DNAH9, DNAJC6,
DNER, DOCK5, DPCD, DRD2, DRP2, DST, DTX1, DYNC2I1, EDA2R, EHD2, EIF1AX, EIF3D, ELAPOR2, ELAVL4, ELL3, EMID1, EPAS1, EPB41L4A, EPHB6, EXOC3L2, FAM78A, FAM86B1, FAN1, FANCC, FGD1,
FLT1, FOCAD, FPR1, FRMPD2, FXYD4, GABRA1, GABRA3, GADD45GIP1, GAK, GAL3ST1, GFRA4, GLB1L2, GLB1L3, GLIS3, GLYCTK, GMEB2, GNAS, GORASP1, GPATCH8, GPR101, GRM4, GSS, HAP1, HAVCR1, HDAC10,
HDAC9, HEATR5A, HLA-DMA, HLCS, HLF, HNF4G, HNRNPA1L2, HOXB2, HPD, HSD17B8, HSPA1B, IDO2, IFI16, IFT122, IKBKE, IKZF3, IL1B, IL20, INPP5J, INSL3, JMJD1C, JPH2, KANK1, KANSL1L, KCNH1,
KCNH8, KHDC1L, KIAA0930, KIAA1671, KLHDC4, KLK4, KLRC1, KLRF1, KRIT1, LAMP3, LCAT, LDLRAP1, LIG1, LIN28B, LIN52, LLGL2, LPAR2, LPAR5, LRR1, LRRC26, LTB4R, LTBP3, LTBP4, LY6G6D, LYRM7,
LYVE1, MAGEA4, MAGIX, MAL, MAN1B1, MAP1LC3C, MAP3K11, MAP7, MARS1, MC5R, MCCC1, MESP2, MET, MINK1, MMADHC, MPZL2, MRPS10, MRPS27, MSLN, MTMR6, MTUS1, MUC16, MXD3, MYCBPAP, MYH7B,
MYO15A, MYO7A, MYOCD, NARF, NCAPG2, NELFA, NEURL1, NFE2L1, NFE2L2, NIP7, NME2, NOP58, NPDC1, NPM2, NRF1, NSD1, NUPR2, NUTF2, NYNRIN, OGG1, OR2AG1, OR2F2, OR4K17, OR56A4, OR5D13,
OR5H2, OR5K4, OR7G2, OR8B8, OXA1L, PAX9, PCDHB4, PCGF2, PCOLCE, PCP4L1, PDE4B, PDGFRL, PDIA6, PHF20, PHLDB1, PIGO, PIK3CA, PITHD1, PIWIL2, PLCB1, PMEPA1, PMPCB, PNPLA8, POGLUT2, POGZ,
POLG2, POLR1E, POMGNT1, POTEF, POU6F2, PPFIBP2, PRELID3A, PREPL, PRKAR1A, PRLR, PRMT1, PRR5L, PRRC2B, PRSS56, PSMB10, PSMB11, PSPH, PTCD2, PTPRC, PURG, RAB3IP, RAD54L2, RAP1GAP, RAPGEF3, RARA,
RASIP1, RASSF8, RBMY1B, RBMY1D, RBMY1F, RBMY1J, RCL1, RETNLB, RGL2, RHBDF1, RICTOR, RNF128, RNMT, RPL5, RPUSD4, RSAD1, RTN4, RUFY4, S100A14, S100A4, SACK1A, SCAMP1, SCRN3, SDC1, SELENOM,
SELENOS, SEMA4G, SEPTIN12, SERF2, SF3A1, SGSM2, SINHCAF, SKAP1, SLC13A4, SLC20A1, SLC22A12, SLC25A3, SLC35A3, SLC3A2, SLC6A2, SLC7A8, SLCO1A2, SMIM10L1, SMIM22, SP140L, SP3, SPEF2, SRA1, SRC, SRP19,
SSBP2, STAB1, STOM, STX7, SYBU, SYK, SYNE1, TAF1, TAOK1, TASOR2, TBC1D5, THAP2, TMBIM1, TMEM121B, TMEM39A, TMF1, TMPRSS3, TMSB4Y, TNFAIP8, TNFRSF17, TNK2, TNNT2, TNRC6A, TNRC6B, TOP3A,
TOX4, TPGS1, TRAK1, TRIM37, TTC39B, TTLL6, TTN, TYK2, UBXN2A, USH2A, VCPKMT, VEPH1, VPS4B, VSTM4, VWA3B, WDR72, WWTR1, YY1AP1, ZBED3, ZBTB3, ZC3H12A, ZFYVE19, ZMYND19, ZNF114, ZNF211,
ZNF419, ZNF486, ZNF562, ZNF703, ZNF93, ZZEF1

Transcription factor: SPZ1 (spermatogenic leucine zipper 1)
